# ZNF579 (zinc finger protein 579)

Organism: Homo sapiens
Source: ChEA3 tissue library, adipose
Content: genes co-expressed with the factor in samples of this tissue

Co-expressed genes (300):
ZNF628, SIRT6, MYPOP, IRF2BP1, AJM1, UBALD1, PTDSS2, SDF4, TCF3, CSNK1G2, CPTP, TMUB1, TMEM115, SLC75A1, DDA1, FAAP100, ABHD16B, DVL1, YIPF2, ZNF768, ADAT3, AKT1S1, PIGQ, TSC22D4, MBD3,
ZNF598, IDUA, DAPK3, ARHGAP39, NSMF, DOHH, MAP2K2, SCAMP4, EVI5L, GNA11, RBM42, ZNF787, STRN4, UBE2J2, CACTIN, WIZ, SCRIB, SCYL1, KLHL17, ZNF865, CTU1, TMEM250, TRMT61A, PPP1R37, PIP5K1C,
SSBP4, LRFN4, SCAF1, RABEP2, ARHGDIA, BCAR1, ZNF408, RFNG, GPAA1, MIB2, BSG, GPC1, CAVIN3, SF3A2, TM9SF1, PIAS4, GPR137, JOSD2, ADAMTS13, ARHGEF18, ZNF668, SLC39A13, SYDE1, RTL8C, B3GAT3,
TOLLIP, ARSA, RPUSD1, POLRMT, MGAT4B, AP2A1, BTBD2, MPG, CORO1B, LMAN2, ATP13A1, CHMP1A, SPRN, SH3GL1, DGCR2, CTB-50L17.10, MOGS, RAVER1, B3GALT6, SPSB2, PRR22, UBTD1, RHBDL1, FAM53A, RAB40C,
PIK3R2, CDC34, FBXW9, ZNF784, PPP5C, MEN1, SIX5, UBXN6, SAMD1, ZDHHC8, YIF1A, PGAP6, NDOR1, AP3D1, SGTA, SLC39A3, COMT, CBX4, ARFGAP1, SLC33A2, SLC38A10, INPPL1, ZNHIT2, GIPC1, MEX3D,
U2AF2, FASTK, TELO2, RP4-583P15.15, MAP3K10, MLST8, STK11, TBL3, SPINDOC, RHBDD3, MZT2B, COPE, C1orf159, ATG4B, TRABD, YIF1B, SLC35A2, PPP6R1, CLCN7, NICOL1, MOSPD3, RABL6, SAC3D1, SCAND1, ZNF837,
FZR1, FAM234A, KIAA2013, ADCK5, GJD3, SLX9, PUF60, FBXL8, ABHD17A, MLLT1, EVA1B, ZMYND19, DMPK, HSPBP1, SLC52A2, TRAF7, FBXL15, AXIN1, NCDN, TPRA1, TEKTIP1, NACC1, TMEM161A, LIME1, MED25,
ZC3H3, SOX12, RNH1, SELENOM, CTBP1, NCLN, SLC4A2, LMF2, BCAT2, SLC1A5, OGFR, RBCK1, SLC22A17, TIGD5, TMEM198, CCDC106, GPSM1, FKRP, NELFA, EMD, PAXX, CBX8, E4F1, CDC42EP1, SLC66A1,
HSD11B1L, INTS1, HOMER3, NELFB, LRRC24, SPATA2, SIGMAR1, CTDP1, AC018755.16, C1QTNF12, ZNF771, SDHAF1, HSPB1, FBXL12, AP5Z1, IKBKG, CARM1, ZGPAT, SLC67A1, MED26, ALG12, HMG20B, ATP13A2, CUEDC1, FAM89B,
ELK1, ABHD8, TMEM79, TMEM129, ROGDI, SLC27A4, LLGL1, BLOC1S4, C8orf82, SMARCD3, DNAAF5, ENTREP3, MICALL2, ZNF512B, DYRK1B, GRIN3B, MCRIP1, SPATC1L, GNB1L, PANK4, ZNF524, TSR3, RHOD, ZNF282, SPHK2,
CAPN15, MRM1, NR1H2, MTSS2, MIIP, CHPF2, MRPL38, LRP10, DVL2, LRWD1, SMPD1, GMEB2, CEP170B, PGLS, PFKL, LMF1, CLPTM1, LONP1, NUDT16L1, MIF, TNFRSF1A, BRICD5, PLXNB2, TMEM240, POP7,
EMC10, UCN, MLF2, NOC4L, TSEN34, MRPL4, CCDC102A, LRRC14, TUSC1, EHD1, CANT1, ASPSCR1, AP2S1, BMP1, DNLZ, SMPD4, LYPLA2, PSD, FAAP20, ABCB8, LRRC45, NAGLU, UPF1, PUSL1, MAP1S
